# mmu-miR-8113

Organism: Mus musculus
Source: DIANA-TarBase v9

Targets supported by HITS-CLIP (8):
Nsd3, Rpa2, Gzmb, Vps13d, Hspa9, Arhgap1, Dcaf12, Slc25a25
